# congenital disorder of glycosylation Ix

Organism: Drosophila melanogaster
Source: Alliance of Genome Resources disease annotations
Evidence codes: IEA electronic annotation

A congenital disorder of glycosylation I that is characterized by intrauterine growth retardation, microcephaly, failure to thrive, developmental delay, intellectual disability, hypotonia, seizures, optic nerve atrophy and respiratory difficulties and has material basis in homozygous mutation in the STT3B gene on chromosome 3p23.

Associated genes (1):
- Stt3B (Catalytic subunit 3B of the oligosaccharyltransferase complex): implicated via orthology, IEA based on STT3B (Hsa)

Identifier: DOID:0080573
Synonyms: CDG1X; CDG Ix; CDGIx; congenital disorder of glycosylation 1x; congenital disorder of glycosylation type 1X; congenital disorder of glycosylation, type Ix
Parent terms: is a congenital disorder of glycosylation type I; is a autosomal recessive disease; is a thrombocytopenia
